GOBP_RESPONSE_TO_VITAMIN_A
Homo sapiens, MSigDB 2026.2.Hs, GO biological process

response to vitamin A

Exact source: GO:0033189

Members (13):
- CYP26B1 (cytochrome P450 family 26 subfamily B member 1)
- LRAT (lecithin retinol acyltransferase)
- CAT (catalase)
- CYP1A1 (cytochrome P450 family 1 subfamily A member 1)
- GATA4 (GATA binding protein 4)
- RARA (retinoic acid receptor alpha)
- ALDH1A2 (aldehyde dehydrogenase 1 family member A2)
- SLC34A1 (solute carrier family 34 member 1)
- CYP26A1 (cytochrome P450 family 26 subfamily A member 1)
- DNMT3A (DNA methyltransferase 3 alpha)
- MAP1B (microtubule associated protein 1B)
- PPARD (peroxisome proliferator activated receptor delta)
- EPO (erythropoietin)
